GO term: chromatin remodeling
Species: Candida tropicalis MYA-3404
Database: Gene Ontology annotations
Description: A dynamic process of chromatin reorganization resulting in changes to chromatin structure. These changes allow DNA metabolic processes such as transcriptional regulation, DNA recombination, DNA repair, and DNA replication.
Identifier: GO:0006338
Synonyms: chromatin modeling; chromatin modelling; chromatin remodelling
Parent terms: is a chromatin organization
Child terms with annotated genes: nucleosome organization (14); epigenetic regulation of gene expression (9); DNA repair-dependent chromatin remodeling (2)
Aspect: biological process
Evidence codes: IEA electronic annotation

Genes annotated directly: acts upstream of or within, IEA (7):
- YAF9 (Yaf9p)
- SNF5 (Snf5p)
- CTRG_02434 (RSC chromatin remodeling complex ATPase subunit)
- CTRG_03994 (chromatin-remodeling ATPase)
- SWR1 (chromatin-remodeling protein)
- CTRG_04010 (uncharacterized protein)
- ISW2 (DNA translocase)

Further genes annotated to more specific terms (25):
- CAS1 (ATP-dependent DNA helicase)
- CSE4 (centromeric DNA-binding histone H3-like protein)
- CTRG_00635 (uncharacterized protein)
- CTRG_03829 (uncharacterized protein)
- CTRG_04534 (DNA-binding protein)
- CTRG_04739 (uncharacterized protein)
- GCN5 (histone acetyltransferase)
- HAT1 (histone acetyltransferase catalytic subunit)
- HAT2 (Hat2p)
- HHF1 (histone)
- HHF22 (histone)
- HHT1 (Hht1p)
- HHT2 (histone)
- HHT21 (Hht21p)
- HIR1 (Hir1p)
- HST1 (histone deacetylase)
- HTA1 (Hta1p)
- HTA2 (histone H2A)
- HTA3 (histone H2AZ)
- HTB1 (histone H2B)
- NAP1 (histone chaperone)
- NGG1 (histone acetyltransferase)
- ORC1 (origin recognition complex subunit 1)
- SIR2 (Sir2p)
- YKU80 (ATP-dependent DNA helicase)
